GO term: regulation of fibroblast migration
Species: Macaca mulatta
Database: Gene Ontology annotations
Description: Any process that modulates the rate, frequency or extent of fibroblast cell migration. Fibroblast cell migration is accomplished by extension and retraction of a pseudopodium.
Identifier: GO:0010762
Synonyms: regulation of fibroblast cell migration
Parent terms: is a regulation of cell migration
Regulates: regulates fibroblast migration
Child terms with annotated genes: positive regulation of fibroblast migration (6); negative regulation of fibroblast migration (2)
Aspect: biological process
Evidence codes: IEA electronic annotation

Genes annotated directly: involved in, IEA (11):
APPL1, APPL2, CLN3, CORO1C, FER, GNA12, PRR5L, RAC1, RAD51D, RCC2, SDC4

Further genes annotated to more specific terms (8):
- BAG4 (BAG cochaperone 4)
- DMTN (dematin actin binding protein)
- HYAL2 (hyaluronidase 2)
- ITGB1 (integrin subunit beta 1)
- MACIR (macrophage immunometabolism regulator)
- PRKCE (protein kinase C epsilon)
- TGFB1 (transforming growth factor beta 1)
- THBS1 (thrombospondin 1)
